Organism: Mus musculus
Source: miEAA, GO Annotations indirect mature

microRNAs (20):
- mmu-miR-1952
- mmu-miR-466a-5p
- mmu-miR-1187
- mmu-miR-706
- mmu-miR-339-5p
- mmu-miR-466c-5p
- mmu-miR-10a-5p
- mmu-miR-466e-5p
- mmu-miR-466b-5p
- mmu-miR-466d-5p
- mmu-miR-362-3p
- mmu-miR-466k
- mmu-miR-10b-5p
- mmu-miR-329-3p
- mmu-miR-3473c
- mmu-miR-466i-5p
- mmu-miR-466i-3p
- mmu-miR-466p-5p
- mmu-miR-466o-5p
- mmu-miR-466l-5p

microRNA set: amylin receptor signaling pathway (GO:0097647)
